ZNF280A (Homo sapiens): relations recorded in curated interaction databases

ZNF280A interacts with CABP5 (IntAct/BioGRID) [PMID 32296183]; CALM1 (IntAct/BioGRID) [PMID 32296183]; CALM2 (IntAct/BioGRID) [PMID 32296183]; CALM3 (IntAct/BioGRID) [PMID 32296183]; EIF1AD (IntAct/BioGRID) [PMID 32296183]; ENOPH1 (IntAct/BioGRID) [PMID 32296183]; H2BC20P (IntAct/BioGRID) [PMID 30021884]; HDGFL3 (IntAct/BioGRID) [PMID 28514442]; KDM1A (IntAct/BioGRID) [PMID 23455924]; NUCB2 (IntAct/BioGRID) [PMID 28514442, 33961781]; PDE4C (IntAct/BioGRID) [PMID 32296183]; PML (BioGRID) [PMID 34795231]; RBM42 (IntAct/BioGRID) [PMID 28514442]; UPF3B (IntAct/BioGRID) [PMID 28514442]; ZNF280B (IntAct/BioGRID) [PMID 28514442].